GO Biological Process Annotations 2015
Organism: Homo sapiens
Source: Harmonizome

pyrimidine nucleoside monophosphate catabolic process: NT5M
  The chemical reactions and pathways resulting in the breakdown of pyrimidine nucleoside monophosphate, a compound consisting of a pyrimidine base linked to a ribose or deoxyribose sugar esterified with phosphate on the sugar. (Gene Ontology, GO_0009131)
regulation of white fat cell proliferation: FGF10, FTO
  Any process that modulates the frequency, rate or extent of white fat cell proliferation. (Gene Ontology, GO_0070350)
organ maturation: ALDH1A2, FGFR3, GATA3, GH1, PAX2, RET
  A developmental process, independent of morphogenetic (shape) change, that is required for an organ to attain its fully functional state. An organ is a tissue or set of tissues that work together to perform a specific function or functions. (Gene Ontology, GO_0048799)
cysteine transport: SLC1A1
  The directed movement of cysteine into, out of or within a cell, or between cells, by means of some agent such as a transporter or pore. (Gene Ontology, GO_0042883)
interleukin-12 production: PRKCD
  The appearance of interleukin-12 due to biosynthesis or secretion following a cellular stimulus, resulting in an increase in its intracellular or extracellular levels. (Gene Ontology, GO_0032615)
positive regulation of cellular respiration: PARK7, PINK1, PPARGC1A, PRELID1
  Any process that activates or increases the frequency, rate or extent of cellular respiration. (Gene Ontology, GO_1901857)
b-1a b cell differentiation: CMTM7, PLCL2
  The process in which B cells acquire the specialized features of B-1a B cells. B-1a B cells are B-1 cells that express CD5 and arise from fetal liver precursors. (Gene Ontology, GO_0002337)
defense response, incompatible interaction: TGFB1
  A response of a plant to a pathogenic agent that prevents the occurrence or spread of disease. (Gene Ontology, GO_0009814)
spermidine catabolic process: DHPS, PAOX
  The chemical reactions and pathways resulting in the breakdown of spermidine, N-(3-aminopropyl)-1,4-diaminobutane. (Gene Ontology, GO_0046203)
cellular alcohol biosynthetic process: CYP27A1, CYP27B1, CYP2R1, CYP3A4
  The chemical reactions and pathways resulting in the formation of alcohols, any of a class of compounds containing one or more hydroxyl groups attached to a saturated carbon atom, carried out at the level of an individual cell. (Gene Ontology, GO_0044108)
cell proliferation in hindbrain: C5AR1, GBX2, PSMG1, RORA, SHH
  The multiplication or reproduction of cells, resulting in the expansion of a cell population in the hindbrain. (Gene Ontology, GO_0021534)
regulation of macromitophagy: TIGAR, TP53
  Any process that modulates the frequency, rate or extent of macromitophagy. (Gene Ontology, GO_1901524)
meiotic metaphase i plate congression: MLH1
  The alignment of chromosomes at the metaphase plate, a plane halfway between the poles of the meiotic spindle, during meiosis I. (Gene Ontology, GO_0043060)
n-acetylneuraminate catabolic process: AMDHD2, NAGK, NPL, RENBP
  The chemical reactions and pathways resulting in the breakdown of N-acetylneuraminate, the anion of 5-(acetylamino)-3,5-dideoxy-D-glycero-D-galacto-non-3-ulosonic acid. (Gene Ontology, GO_0019262)
ribonucleoside diphosphate biosynthetic process: AK1, AK2, AK3, AK5, CMPK1, GUK1
  The chemical reactions and pathways resulting in the formation of a ribonucleoside diphosphate, a compound consisting of a nucleobase linked to a ribose sugar esterified with diphosphate on the sugar. (Gene Ontology, GO_0009188)
positive regulation of pancreatic juice secretion: NR1H2
  Any process that increases the rate, frequency or extent of pancreatic juice secretion, the regulated release of pancreatic juice by the exocrine pancreas into the upper part of the intestine. (Gene Ontology, GO_0090187)
pigment granule aggregation in cell center: BBS7, MKKS
  The directed movement of dispersed pigment granules towards the center of the cell. (Gene Ontology, GO_0051877)
glycine import: SLC6A5
  The directed movement of glycine into a cell or organelle. (Gene Ontology, GO_0036233)
cellular response to indole-3-methanol: BRCA1, CDH1, CTNNA1, CTNNB1, JUP
  Any process that results in a change in state or activity of a cell (in terms of movement, secretion, enzyme production, gene expression, etc.) as a result of an indole-3-methanol stimulus. (Gene Ontology, GO_0071681)
regulation of fibronectin-dependent thymocyte migration: ADAM8
  Any process that modulates the frequency, rate or extent of fibronectin-dependent thymocyte migration. (Gene Ontology, GO_2000413)
positive regulation of lys63-specific deubiquitinase activity: VCP
  Any process that activates or increases the frequency, rate or extent of Lys63-specific deubiquitinase activity. (Gene Ontology, GO_1903007)
kidney mesenchymal cell proliferation: BMP7, SHH, STAT1
  The multiplication or reproduction of cells, resulting in the expansion of a mesenchymal cell population in the kidney. (Gene Ontology, GO_0072135)
monocyte aggregation: BMP7, CD44, IL1B
  The adhesion of one monocyte to one or more other monocytes via adhesion molecules. (Gene Ontology, GO_0070487)
serotonin secretion, neurotransmission: XBP1
  The regulated release of serotonin by a cell, in which released serotonin acts as a neurotransmitter. (Gene Ontology, GO_0060096)
opsin transport: IFT20
  The directed movement of an opsin (a G-protein coupled receptor of photoreceptor cells) into, out of or within a cell, or between cells, or within a multicellular organism by means of some agent such as a transporter or pore. (Gene Ontology, GO_0036372)
antibiotic transport: SLC75A1, SLC15A2, SLC22A5, TLR2
  The directed movement of an antibiotic, a substance produced by or derived from certain fungi, bacteria, and other organisms, that can destroy or inhibit the growth of other microorganisms, into, out of or within a cell, or between cells, by means of some agent such as a transporter or pore. (Gene Ontology, GO_0042891)
specification of nephron tubule identity: HES5, IRX1, IRX2, IRX3, OSR1
  The process in which the tubules arranged along the proximal/distal axis of the nephron acquire their identity. (Gene Ontology, GO_0072081)
response to anoxia: CCN2, OXTR
  Any process that results in a change in state or activity of a cell or an organism (in terms of movement, secretion, enzyme production, gene expression, etc.) as a result of a stimulus indicating a decline in oxygen levels to trace amounts, <0.1%. (Gene Ontology, GO_0034059)
imidazole-containing compound catabolic process: AMDHD1, FTCD, HAL, HDC, UROC1
  The chemical reactions and pathways resulting in the breakdown of imidazoles, five-membered organic heterocycle containing two nitrogen atoms at positions 1 and 3, or any of its derivatives; compounds containing an imidazole skeleton. (Gene Ontology, GO_0052805)
chronological cell aging: ENG, SERPINE1
  The process associated with progression of the cell from its inception to the end of its lifespan that occurs when the cell is in a non-dividing, or quiescent, state. (Gene Ontology, GO_0001300)
